Organism: Sus scrofa
Source: Gene Ontology annotations
Aspect: cellular component
Evidence codes: IBA biological aspect of ancestor; IEA electronic annotation; ISS sequence or structural similarity

Genes annotated directly (6):
- ANK3 (ankyrin 3): colocalizes with, IEA
- AOC1 (amine oxidase copper containing 1): located in, ISS
- EPCAM (epithelial cell adhesion molecule): is active in, IBA | located in, ISS; IEA
- JAM3 (junctional adhesion molecule 3): colocalizes with, IEA | located in, IEA
- POPDC1 (popeye domain cAMP effector 1): is active in, IBA | located in, ISS; IEA
- RIGI (RNA sensor RIG-I): located in, IEA; ISS

Genes annotated directly: is active in, IBA | located in, IEA (34):
TJP1 PATJ CXADR CLDN25 CLDN15 FRMPD2 CGNL1 FRMD4A A0A5G2QLA5 CLDN23 A0A8W4FD93 A0A5G2QWZ7 A0A5G2QVP8 CLDN8 A0A287B9M0 CLDN1 CLDN10 CLDN16 TJP3 A0A5G2RAP4 MPDZ A0A5G2QTZ8 POF1B FRMD4B CLDN9
A0A8W4FKP1 AMOTL2 IGSF5 I3LDL2 CGN CLDN17 AMOT A0A8W4FG12 AMOTL1

Genes annotated directly: located in, IEA (69):
CLDN11, TRAF4, MARVELD2, CCDC85C, ARHGAP17, JAM2, CLDN14, CLDN7, PARD3, RAP2B, ILDR1, F11R, CLDN19, ILDR2, WNK4, RPGRIP1L, EPPK1, WNK3, OCLN, RAP2C, CLDN18, LIN7C, MPP7, CLDN22, PARD3B,
SYMPK, VASP, PARD6G, TBCD, WWTR1, TGFBR1, CYTH3, ARHGEF2, SH3BP1, JAML, PARD6A, TJP2, CLDN6, USP53, CLDN5, YAP1, CLDN20, UBN1, CYTH1, MARVELD3, C1QTNF5, VAPA, ASH1L, NPHP1, LIN7A,
LSR, PDCD6IP, CTNNB1, CDK4, APC, PARD6B, CCND1, ESAM, LIN7B, CLDN2, MAGI3, PALS1, CLMP, ECT2, MAGI1, MICALL2, RAPGEF2, CLDN4, RAB13

Genes annotated directly: is active in, IBA (5):
- CDH5 (cadherin 5)
- OCEL1 (occludin/ELL domain containing 1)
- POPDC2 (popeye domain cAMP effector 2)
- POPDC3 (popeye domain cAMP effector 3)
- TACSTD2 (tumor associated calcium signal transducer 2)

GO term: bicellular tight junction
An occluding cell-cell junction that is composed of a branching network of sealing strands that completely encircles the apical end of each cell in an epithelial sheet; the outer leaflets of the two interacting plasma membranes are seen to be tightly apposed where sealing strands are present. Each sealing strand is composed of a long row of transmembrane adhesion proteins embedded in each of the two interacting plasma membranes.
Identifier: GO:0005923
Synonyms: zonula occludens
Parent terms: is a tight junction; part of apical junction complex
